# TBX2 (T-box transcription factor 2)

Organism: Homo sapiens
Source: ChEA3 tissue library, lymphatic
Content: genes co-expressed with the factor in samples of this tissue

Co-expressed genes (300):
ARHGEF40, APLNR, EMILIN1, PHC2, PLXNB2, GAA, MICALL2, NKX2-3, PLD3, PLVAP, AP2A2, LRP1, FCGRT, SAMD11, TNS2, ADRA1B, SCARF2, IGFBP2, TLE2, NKX2-5, NADK, VSTM2L, SERPINA5, CDK2AP2P3, NR5A1,
OBSL1, COXFA4L2, ABLIM2, GRN, FHOD1, TNS3, TNFRSF1A, PDGFRB, CMKLR1, KAZALD1, HYAL1, EPHA8, CST3, NPDC1, RXRA, GAS2L1, SSC5D, LAMC3, PTPRH, TGFBI, ETS2, ALS2CL, STRN4, ZNF703, SLC25A37,
CSF1R, AIF1L, PCDH7, NFE2, HS6ST1, IL34, PDLIM2, NDST1, RAB20, P4HB, PTGER1, C1QB, TMEM37, AC255361.1, RP11-295K3.1, MCOLN1, C1QC, NGFR, GP9, HK3, MAFB, GPR153, C1QA, MRC2, RASL11B,
GDPD2, PRKACA, NHERF2, EXTL1, SLCO2B1, MGAT1, PITPNM3, CEBPD, H6PD, EPDR1, PACS2, BSG, CDH4, SHC2, CHPF, IGFBP4, PWWP2B, FGFR4, SMOC1, CCM2L, CEBPB, SHANK3, NLGN2, AMHR2, FAM110B,
NOX5, INHA, PLEKHG5, CITED4, GPC1, SEPTIN4, TNFAIP2, AC008984.7, EFNB1, GFRA2, ELOVL3, NAGLU, RP11-807H22.6, COL6A1, PHETA1, SRPX2, MTSS2, SDC3, EMID1, PIGQ, MMP15, TMPRSS9, PKDCC, BMP1, ITGB5,
VASN, FBLN5, INF2, STAB1, COL7A1, PDGFRA, GRINA, SLC16A9, CDH11, GP1BB, STRADB, SLC38A10, FAM20C, CLEC11A, KLF14, COLGALT1, TCF21, JDP2, SLC11A1, ZNF768, DAAM2, TNRC18, SLC5A9, ACAP3, ZNF503,
PCDH17, P2RY6, MBD3, RILP, KAT2A, CRHBP, MEST, QPRT, GSDMC, SERPINB6, NRCAM, IQSEC2, TMEM132E, ABCC5, VEGFA, RBM22P3, EVA1B, LTBR, COL6A2, AHDC1, KIRREL1, EVA1A, MYO7B, GATA6, PTH1R,
SH3BP2, DVL1, ULK1, TLX1, AFAP1L2, FBN2, ARHGEF10L, GPX1, ACSS3, IL17RC, KAZN, PCDHGC3, LRRC25, ARSI, GPBAR1, CUEDC1, OGFR, ANGPTL4, LURAP1L, COL1A2, CPPED1, GPR37, UCN2, CD5L, SLC66A2,
PCED1A, MATCAP1, ELFN1, TELO2, ARHGEF17, SEZ6L2, ARHGEF11, ARHGAP28, ADISSP, PHLDB1, APOE, COL1A1, RGL1, C2CD2, NR2F6, ITGA1, TSEN34, EXOC3L1, C9orf50, NOTCH3, SLC40A1, EHBP1L1, MXD4, RAPH1, MS4A7,
PF4, GNPTG, ZCCHC24, FOXE3, ZDHHC1, TNS1, RP5-1087E8.2, VCAM1, TMEM259, SREBF1, RARA, SPIC, PTGER4P2, TMEM129, CFAP91, COL5A1, HCK, DGAT1, WDR13, SYDE1, INAFM1, ABCC3, HOMER3, QPCT, SDK1,
PKD1, ATP6V0A1, LIMS2, RFNG, MGLL, LRRC73, SLC19A1, RNPEP, S100A12, GLT1D1, THY1, GPR39, PIK3R2, RPL39P40, SDF4, ADAMTS2, LGR4, NAT2, FAM234A, RP13-52K8.1, CRABP1, NCLN, TCN2, AP2A1, LGALS3BP,
TRPC2, CASKIN2, PLPPR2, FRZB, PTGER4P3, MSRB1, ADRA2C, HS3ST3A1, CSF3R, ACADS, LILRB5, AOX1, WDR86, MYO15B, ZNF598, WSCD1, CDC34, CEP170B, MADCAM1, ATOSB, PLXNB1, P3H2, ARFGAP1, SLIT2, MAP3K11
